Compound: PD170099
Species: Homo sapiens
Database: Probes & Drugs

Targets (8):
- CCNA1 (cyclin A1): cellular pActivity 5.5
- CCNH (cyclin H): biochemical pActivity 5.05
- CCNT1 (cyclin T1): biochemical pActivity 5.15
- CDK13 (cyclin dependent kinase 13): covalent
- CDK2 (cyclin dependent kinase 2): biochemical pActivity 5.5
- CDK7 (cyclin dependent kinase 7): biochemical pActivity 5.05
- CDK9 (cyclin dependent kinase 9): biochemical pActivity 5.15
- MNAT1 (MNAT1 component of CDK activating kinase): biochemical pActivity 5.05
